copper ion homeostasis
Xenopus laevis, Gene Ontology annotations

Any process involved in the maintenance of an internal steady state of copper ions within an organism or cell.

Identifier: GO:0055070
Parent terms: is a monoatomic cation homeostasis; is a inorganic ion homeostasis
Child terms with annotated genes: intracellular copper ion homeostasis (2)
Aspect: biological process
Evidence codes: IEA electronic annotation

Genes annotated directly (1):
- commd1.L (copper metabolism domain containing 1 L homeolog): acts upstream of or within, IEA

Further genes annotated to more specific terms (2):
- app.L (amyloid beta precursor protein L homeolog)
- sco2.S (synthesis of cytochrome C oxidase 2 S homeolog)
